# Noonan syndrome 9

Organism: Drosophila melanogaster
Source: Alliance of Genome Resources disease annotations
Evidence codes: IEA electronic annotation

A Noonan syndrome that has material basis in heterozygous mutation in the SOS2 gene on chromosome 14q21.

Associated genes (1):
- Sos (Son of sevenless): implicated via orthology, IEA based on SOS2 (Hsa)

Identifier: DOID:0060587
Synonyms: NS9; SOS2-RELATED CONDITION
Parent terms: is a autosomal dominant disease; is a Noonan syndrome
